Organism: Homo sapiens
Source: Harmonizome dataset GO Biological Process Annotations
Set type: biological process
Association: gene-biological process associations from curated gene annotations
Measurement: association by literature curation

Genes (26):
CIB1 EIF2AK2 FLCN FNIP1 FOXC1 GABPA GATA2 HES1 HES5 HMGB2 KDM1A L3MBTL1 MEF2C MIXL1 N4BP2L2 NOTCH1 PDCD2 PF4 PRMT1 RAB7B RCOR1 SCIN TESC THPO ZBTB1
ZNF16

Gene list: regulation of hematopoietic progenitor cell differentiation
Any process that modulates the frequency, rate or extent of hematopoietic progenitor cell differentiation. (Gene Ontology, GO_1901532)
Link: http://amigo.geneontology.org/amigo/term/GO:1901532
